Disease: Thomsen disease
Species: Rattus norvegicus
Database: Rat Genome Database disease ontology annotations
Description: A myotonia congenita that is characterized by muscle stiffness and an inability of the muscle to relax after voluntary contraction and that has material basis in heterozygous mutation in the gene encoding skeletal muscle chloride channel-1 (CLCN1) on chromosome 7q34.
Identifier: DOID:0081336
Synonyms: congenital myotonia, autosomal dominant form; generalized myotonia of Thomsen; Myotonia Congenita, Autosomal Dominant; THD; Thomsen's Disease; Thomsen Generalized Myotonia
Parent terms: is a autosomal dominant disease; is a myotonia congenita
Evidence codes: ISO sequence orthology

Genes annotated directly (1):
- Clcn1 (chloride voltage-gated channel 1): ISO from OMIM; ISO from ClinVar PMID:10051520
